# GOBP_REGULATION_OF_CYTOPLASMIC_STRESS_GRANULE_ASSEMBLY

Organism: Mus musculus
Source: MSigDB 2026.2.Mm, GO biological process

regulation of cytoplasmic stress granule assembly

Members (12):
Usp10, Prkaa2, Hsf1, Hif1a, Ubap2l, Prkaa1, Caprin1, Styxl1, Becn1, Atg5, Igf2bp1, G3bp1

Exact source: GO:0062028
